Organism: Homo sapiens
Source: Enrichr library DisGeNET
Set type: genes associated with a disease
Resource: https://www.disgenet.org

Genes (83):
DNA2, PERM1, OPA1, DHDDS, MT-TQ, CFH, LIG4, SARS2, SOD1, PPARGC1A, NDUFA1, MT-ND4, CPOX, CHCHD10, TRS-AGA2-3, POLG, COX10, NFU1, VDAC1, MET, MT-TV, COX5A, LITAF, MPV17, DGUOK,
MT-TK, MT-CO3, TFAM, TYMP, OGG1, AGK, GDF15, TMEM65, UCN, ISCU, TP53INP1, PPID, CHPT1, MT-TS2, MT-TW, MT-ATP6, TYRP1, MT-CYB, SLC25A5, MT-ND6, NAT2, MT-TF, MT-CO2, PRPF6, MT-ND5,
RRM2B, TAFAZZIN, BCL2, MT-TS1, MT-TL1, PUS1, MT-CO1, GFER, IL1A, TMEM70, PNPLA8, TK2, SLC25A42, TNF, TBPL1, MT-TA, MT-TH, CAMKMT, FGF21, IL1B, EIF3K, PPIF, CS, MYH7, COX8A,
IL6, MT-TM, YARS2, SLC25A4, MT-TC, FDX2, NR2C2, MT-ND1

Gene set: Mitochondrial Myopathies
